Gene group: Serpin peptidase inhibitors (SERPIN)
Species: Homo sapiens
Database: HGNC gene groups
Description: Serpins are a group of proteins with similar structures that were first identified as a set of proteins able to inhibit proteases. The acronym serpin was originally coined because many serpins inhibit chymotrypsin-like serine proteases (serine protease inhibitors). References: PMID:24172014.
Identifier: HGNC group 739

Members (37):
SERPINB8, SERPINB10, SERPINB7, SERPING1, SERPINC1, SERPINA12, SERPINB11, SERPINE1, SERPINF2, SERPINB1, SERPINA6, SERPINA9, SERPINB5, SERPINI1, SERPINB4, SERPINA10, SERPINE3, SERPINB2, SERPINA11, SERPINA4, SERPINA1, SERPINE2, SERPINB6, SERPINH1, SERPINB3,
SERPINA2, AGT, SERPINA7, SERPINB9, SERPINI2, SERPINB12, SERPINA3, SERPIND1, SERPINB13, SERPINA5, SERPINA13P, SERPINF1
